Organism: Rattus norvegicus
Source: PTMsigDB
Category: kinase substrate sites curated by PhosphoSitePlus

Substrates and sites (5):
- Cacnb1 (calcium voltage-gated channel auxiliary subunit beta 1): T499
- Cacnb2 (calcium voltage-gated channel auxiliary subunit beta 2): T498
- Camk2d (calcium/calmodulin-dependent protein kinase II delta): T287
- Pln (phospholamban): T17
- Ryr2 (ryanodine receptor 2): S2798

Kinase: CAMK2D/Camk2d
